Organism: Homo sapiens
Source: Harmonizome dataset Pathway Commons Protein-Protein Interactions (part 2 of 2)
Set type: interacting protein
Association: protein-protein associations from low-throughput or high-throughput protein-protein interaction data
Measurement: association by data aggregation

Genes, continued:
MTCP1, MTDH, MTF2, MTFMT, MTHFD1, MTHFD1L, MTHFD2, MTMR2, MTMR4, MTMR6, MTMR9, MTPAP, MTPN, MTR, MTREX, MTRR, MUM1, MVP, MXRA7, MYADM, MYBBP1A, MYBPH, MYC, MYCBP2, MYH10,
MYH2, MYH9, MYL12B, MYL4, MYL6, MYNN, MYO15B, MYO18A, MYO1B, MYO5C, NAA15, NAA25, NAA38, NAB1, NABP1, NACA, NACC1, NADK2, NAP1L1, NAP1L4, NAPA, NAPB, NAPG, NARF, NARS1,
NARS2, NAT10, NAT8B, NAV1, NAXE, NBN, NBPF8, NBR1, NCAPD2, NCAPD3, NCAPG, NCAPH, NCBP1, NCBP2, NCCRP1, NCOA3, NCOA5, NCOA7, NCOR1, NCOR2, NCS1, NCSTN, NDC80, NDFIP2, NDRG3,
NDUFA2, NDUFA5, NDUFA9, NDUFC2, NDUFS1, NDUFS3, NDUFV2, NECAP2, NEDD4, NEDD4L, NEFH, NEIL2, NEK1, NEK9, NELFA, NELFB, NELFCD, NELFE, NEMP1, NEO1, NET1, NETO2, NF1, NFATC2IP, NFIA,
NFIB, NFIC, NFKB1, NFKB2, NFYC, NHLH1, NHP2, NIBAN2, NIF3L1, NIN, NIP7, NIPAL3, NIPBL, NIPSNAP1, NIPSNAP2, NISCH, NKAPD1, NKRF, NKTR, NLGN2, NLK, NME1, NME2, NME4, NMT1,
NOA1, NOB1, NOC2L, NOC3L, NOC4L, NOL8, NOLC1, NOM1, NONO, NOP14, NOP16, NOP2, NOP53, NOP56, NOP58, NOP9, NOS3, NPLOC4, NPM1, NPTX1, NQO1, NQO2, NR2C2, NR2F1, NR2F2,
NR2F6, NR3C1, NR4A2, NR5A1, NRAS, NREP, NRG1, NRIP1, NRIP3, NSF, NSMAF, NSRP1, NSUN2, NSUN4, NSUN5, NSUN6, NT5DC3, NTPCR, NUAK1, NUAK2, NUCKS1, NUCLEOLIN, NUDC, NUDT1, NUDT16,
NUDT16L1, NUDT21, NUDT3, NUF2, NUFIP2, NUMA1, NUP107, NUP153, NUP155, NUP188, NUP205, NUP210, NUP214, NUP37, NUP62CL, NUP88, NUP93, NUSAP1, NUTF2, NXF1, NXN, NXT2, OAT, OAZ2, OBI1,
OCIAD1, OCRL, ODF2, OGA, OGT, OLA1, OLR1, OPA1, OR14I1, OR6T1, ORC2, ORC3, ORMDL3, OSBP, OSBP2, OSBPL11, OSBPL2, OSBPL3, OSGIN2, OSR2, OSTF1, OSTM1, OTUD4, OTUD6B, OTULINL,
OXSR1, P3H1, P4HA1, P4HA2, P4HB, PA2G4, PABPC1, PABPC3, PABPC4, PABPN1, PACS1, PAFAH1B2, PAFAH1B3, PAICS, PAIP2, PAK1, PAK1IP1, PAK2, PAK4, PALM2AKAP2, PAN2, PAN3, PANK1, PANK3, PAPOLA,
PAPPA, PAQR7, PARN, PARP1, PARP12, PARP2, PARP4, PARVA, PARVB, PATL1, PATZ1, PAXIP1, PBRM1, PBX1, PBX2, PBXIP1, PC, PCBD1, PCBP1, PCBP2, PCDH9, PCF11, PCGF2, PCGF6, PCID2,
PCM1, PCMT1, PCMTD1, PCMTD2, PCNA, PCNP, PCNT, PCSK7, PDAP1, PDCD10, PDCD4, PDCD5, PDCD6, PDCD6IP, PDCD7, PDCL, PDCL3, PDE4DIP, PDE7B, PDF, PDHA1, PDHB, PDIA3, PDIA4, PDIA6,
PDLIM5, PDLIM7, PDPK1, PDSS2, PDXK, PDZD8, PEBP1, PECR, PEF1, PEG10, PEG3, PELO, PELP1, PER2, PES1, PEX19, PEX26, PFDN2, PFKFB3, PFKL, PFKM, PFKP, PFN1, PFN2, PGAM2,
PGAM5, PGD, PGK1, PHACTR2, PHACTR4, PHB1, PHB2, PHC1, PHF1, PHF21A, PHF3, PHF5A, PHGDH, PHLDA1, PHLPP1, PHTF2, PHYH, PI4K2B, PI4KA, PIAS1, PIAS3, PIAS4, PICALM, PIGA, PIGK,
PIGM, PIGN, PIK3CA, PIK3CB, PIK3R1, PIK3R2, PIK3R3, PIK3R4, PIM1, PIMREG, PIN1, PIP, PIP4K2A, PIP4K2C, PITHD1, PITPNB, PJA2, PKM, PKN1, PKN2, PKP1, PKP3, PLAC8, PLAU, PLAUR,
PLCD3, PLCXD1, PLD6, PLEC, PLEKHA1, PLEKHA5, PLEKHF2, PLK1, PLOD1, PLOD3, PLP2, PLRG1, PLS3, PM20D2, PMAIP1, PMP22, PMVK, PNKP, PNN, PNO1, PNP, PNPLA6, PNPO, PNRC1, POF1B,
POFUT1, POFUT2, POGK, POGZ, POLD1, POLD2, POLD3, POLDIP3, POLE, POLG, POLG2, POLR1A, POLR1C, POLR1F, POLR1G, POLR2A, POLR2B, POLR2C, POLR2D, POLR2E, POLR2H, POLR2I, POLR2J, POLR3A, POLR3B,
POLR3C, POLR3D, POLR3E, POLR3F, POLRMT, POP1, POP4, POP5, PPA1, PPFIA1, PPFIBP1, PPHLN1, PPIA, PPIC, PPID, PPIG, PPIH, PPIL1, PPIL3, PPL, PPM1D, PPM1F, PPP1CA, PPP1CB, PPP1CC,
PPP1R10, PPP1R12A, PPP1R2, PPP1R3C, PPP2CA, PPP2CB, PPP2R1A, PPP2R1B, PPP2R2A, PPP2R2B, PPP2R5E, PPP3CB, PPP3R1, PPP4C, PPP6C, PPP6R3, PPT1, PPTC7, PRCC, PRDM1, PRDX1, PRDX2, PRDX3, PRDX4, PRDX6,
PRELID3B, PREPL, PRH2, PRIM2, PRKAA1, PRKAA2, PRKAB1, PRKAB2, PRKACA, PRKAG1, PRKAG2, PRKAR1A, PRKAR2A, PRKCA, PRKCB, PRKCD, PRKCE, PRKCI, PRKCSH, PRKCZ, PRKDC, PRKN, PRKRA, PRMT1, PRMT5,
PRMT6, PRP4K, PRPF19, PRPF3, PRPF31, PRPF38B, PRPF39, PRPF4, PRPF40A, PRPF6, PRPF8, PRPH, PRPS2, PRR14, PRR3, PRRC1, PRRC2A, PRRC2C, PRRG1, PRSS23, PRUNE1, PRXL2C, PSEN2, PSMA1, PSMA2,
PSMA4, PSMA5, PSMA6, PSMA7, PSMB1, PSMB2, PSMB3, PSMB4, PSMB5, PSMC1, PSMC2, PSMC3, PSMC4, PSMC5, PSMC6, PSMD1, PSMD11, PSMD12, PSMD13, PSMD2, PSMD3, PSMD4, PSMD5, PSMD9, PSME3,
PSME3IP1, PSMG1, PSMG2, PSMG3, PSPC1, PSTPIP2, PTBP1, PTBP2, PTBP3, PTCD3, PTDSS1, PTEN, PTGES2, PTGES3, PTGR3, PTGS2, PTHLH, PTK2, PTK2B, PTMA, PTP4A1, PTP4A3, PTPN11, PTPN23, PTRH2,
PUF60, PUM1, PUM2, PUM3, PURA, PURB, PUS1, PUS7, PUS7L, PVR, PWP1, PXDC1, PYCR1, PYCR3, PYGL, QARS, QKI, QNG1, QPCT, R3HDM2, RAB10, RAB11A, RAB11B, RAB11FIP5, RAB15,
RAB18, RAB1A, RAB21, RAB22A, RAB2B, RAB31, RAB33B, RAB35, RAB39A, RAB3GAP2, RAB5A, RAB5B, RAB5C, RAB6A, RAB7A, RAB8A, RABGAP1, RABL2A, RABL2B, RAC1, RAC2, RACGAP1, RACK1, RAD18, RAD21,
RAD23B, RAD50, RAE1, RALA, RALY, RAMAC, RAN, RANBP1, RANBP2, RANBP3, RANBP6, RANGAP1, RAP1A, RAP1B, RAP2A, RAP2B, RAP2C, RAPH1, RARS1, RARS2, RASAL3, RASL10B, RASL11A, RASSF1, RASSF5,
RAVER1, RB1CC1, RBBP4, RBBP5, RBBP6, RBBP7, RBFOX2, RBL2, RBM10, RBM12, RBM12B, RBM14, RBM15, RBM15B, RBM17, RBM19, RBM22, RBM25, RBM26, RBM27, RBM28, RBM3, RBM33, RBM34, RBM39,
RBM4, RBM42, RBM45, RBM47, RBM4B, RBM7, RBMS1, RBMX, RBMX2, RBMXL1, RBMXL2, RBPJ, RBX1, RC3H2, RCBTB1, RCC1, RCC2, RCN2, RCOR1, RCOR3, RDH10, RDH5, RDX, RECQL, RECQL4,
REEP1, RERE, RETREG3, REXO1, RFC1, RFC2, RFC3, RFC4, RFC5, RFWD3, RFX1, RFX5, RHNO1, RHOB, RHOF, RHOQ, RICTOR, RIF1, RIMOC1, RIN2, RING1, RIOK1, RIOK3, RMDN1, RMDN3,
RNASEH1, RNF115, RNF122, RNF130, RNF138, RNF141, RNF144B, RNF149, RNF150, RNF17, RNF182, RNF2, RNF212, RNF32-DT, RNF38, RNF41, RNH1, RNMT, RNPC3, RNPS1, RO60, ROCK2, RPA1, RPA2, RPA3,
RPAP1, RPF2, RPIA, RPL10, RPL10A, RPL10L, RPL11, RPL12, RPL13, RPL13A, RPL14, RPL15, RPL17, RPL18, RPL18A, RPL19, RPL21, RPL22, RPL23, RPL23A, RPL24, RPL26, RPL26L1, RPL27, RPL27A,
RPL28, RPL29, RPL3, RPL30, RPL31, RPL32, RPL34, RPL35, RPL35A, RPL36, RPL36A, RPL37, RPL37A, RPL38, RPL4, RPL5, RPL6, RPL7, RPL7A, RPL7L1, RPL8, RPLP0, RPLP1, RPLP2, RPN1,
RPN2, RPP14, RPP30, RPP38, RPRD1A, RPRD2, RPRM, RPS10, RPS11, RPS12, RPS13, RPS14, RPS15, RPS15A, RPS16, RPS17, RPS18, RPS19, RPS19BP1, RPS2, RPS20, RPS21, RPS23, RPS24, RPS25,
RPS26, RPS27, RPS28, RPS29, RPS3, RPS3A, RPS4X, RPS4Y1, RPS4Y2, RPS5, RPS6, RPS6KA1, RPS6KA3, RPS6KA4, RPS6KA6, RPS6KB1, RPS6KB2, RPS7, RPS8, RPS9, RPSA, RPTN, RPUSD2, RRBP1, RRM2,
RRN3, RRP1, RRP12, RRP1B, RRP36, RRS1, RSBN1, RSL1D1, RSL24D1, RSPRY1, RSU1, RTCA, RTCB, RTRAF, RUMY4, RUNX1, RUVBL1, RUVBL2, RWDD4, RXRB, RYBP, RYK, S100A10, S100A11, S100A16,
S100A4, S100A7, S100A8, S100A9, S100PBP, SACK1D, SACK1F, SACK1H, SACS, SAFB, SAFB2, SALL4, SAMD1, SAMD4B, SAMHD1, SAR1A, SAR1B, SARS1, SART1, SART3, SATB2, SAV1, SAYSD1, SCAF11, SCAF4,
SCAF8, SCAMP1, SCAMP4, SCAP, SCD, SCML1, SCN3A, SCP2, SCRIB, SCYL2, SDAD1, SDC2, SDC4, SDCBP, SDE2, SDHA, SDHB, SEC14L4, SEC22B, SEC23A, SEC23B, SEC24A, SEC24B, SEC24C, SEC31A,
SEC31B, SEC61A1, SEC61B, SEH1L, SELENOI, SELENON, SEMA4D, SENP1, SENP2, SENP3, SEPHS1, SEPTIN11, SEPTIN2, SEPTIN7, SEPTIN9, SERBP1, SERINC3, SERPINB12, SERPINB13, SERPINB2, SERPINB3, SERPINB4, SERPINE2, SERPINH1, SERTAD2,
SERTAD4, SESN3, SET, SETD2, SETD3, SETD9, SETX, SF1, SF3A1, SF3A2, SF3A3, SF3B1, SF3B2, SF3B3, SF3B4, SF3B5, SFI1, SFN, SFPQ, SFXN1, SFXN3, SGK1, SGO1, SGPL1, SGPP1,
SH2B3, SH2D1A, SH3D19, SH3KBP1, SH3PXD2A, SHC1, SHMT1, SHMT2, SHOC2, SHOX2, SHQ1, SHROOM3, SIK1, SIK2, SIK3, SIN3A, SINHCAF, SIPA1, SIPA1L3, SIRT1, SIRT7, SKA1, SKA2, SKA3, SKIDA1,
SKP1, SKP2, SLC10A3, SLC16A1, SLC16A4, SLC16A5, SLC16A6, SLC18B1, SLC19A2, SLC1A3, SLC20A1, SLC22A5, SLC25A1, SLC25A13, SLC25A15, SLC25A23, SLC25A3, SLC25A32, SLC25A37, SLC25A4, SLC25A43, SLC25A44, SLC25A5, SLC25A6, SLC27A2,
SLC27A6, SLC2A1, SLC2A3, SLC30A5, SLC30A7, SLC30A9, SLC35D4, SLC35E2A, SLC35F2, SLC35F6, SLC35G1, SLC38A2, SLC38A6, SLC39A10, SLC39A11, SLC39A14, SLC3A2, SLC41A1, SLC43A2, SLC44A1, SLC48A1, SLC50A1, SLC68A1, SLC71A1, SLC71A2,
SLC7A1, SLC7A5, SLC9A5, SLC9A6, SLC9D1, SLF2, SLIRP, SLK, SLTM, SLX9, SMAD2, SMAD5, SMAD6, SMAP2, SMARCA2, SMARCA4, SMARCA5, SMARCAD1, SMARCAL1, SMARCB1, SMARCC1, SMARCC2, SMARCD1, SMARCE1, SMC1A,
SMC2, SMC3, SMC4, SMCHD1, SMG1, SMG7, SMIM11, SMIM12, SMIM14, SMIM7, SMN2, SMNDC1, SMPD1, SMS, SMU1, SMURF2, SMYD3, SNAP23, SNAPC4, SND1, SNRNP200, SNRNP27, SNRNP40, SNRNP48, SNRNP70,
SNRPA, SNRPA1, SNRPB, SNRPB2, SNRPC, SNRPD1, SNRPD2, SNRPD3, SNRPE, SNRPF, SNRPG, SNTB2, SNU13, SNUPN, SNW1, SNX10, SNX12, SNX16, SNX19, SNX2, SNX27, SNX3, SNX6, SOCS3, SOD2,
SORT1, SOX15, SOX4, SPAST, SPATA2, SPATS2L, SPEN, SPIN1, SPIN3, SPIN4, SPOCK1, SPPL3, SPR, SPRED1, SPRED2, SPRING1, SPRR1A, SPRY1, SPRY2, SPSB1, SPTAN1, SPTBN1, SPTSSA, SQSTM1, SRBD1,
SRD5A1, SREK1, SRGAP1, SRI, SRM, SRP14, SRP19, SRP54, SRP68, SRP72, SRP9, SRPK1, SRPK3, SRPRA, SRPRB, SRPX, SRRM1, SRRM2, SRRT, SRSF1, SRSF10, SRSF11, SRSF2, SRSF3, SRSF4,
SRSF5, SRSF6, SRSF7, SRSF8, SRSF9, SS18, SSB, SSBP1, SSH1, SSH2, SSR1, SSR4, SSRP1, SSTR2, SSUH2, SSX2IP, ST13, STAB1, STAG1, STAG2, STARD3NL, STAT2, STAT3, STAT5B, STAU1,
STAU2, STBD1, STC2, STIP1, STK10, STK24, STK3, STK33, STK35, STK4, STMN1, STOM, STOML2, STON2, STRADB, STRAP, STRBP, STRN, STRN3, STT3A, STX11, STX12, STX2, STX4, STX7,
STXBP3, SUB1, SUGP2, SUGT1, SUMF2, SUMO1, SUMO2, SUPT16H, SUPT4H1, SUPT5H, SUPV3L1, SURF4, SUSD6, SUZ12, SYK, SYMPK, SYNCRIP, SYNE1, SYT15, SZRD1, TAF10, TAF11, TAF12, TAF15, TAF2,
TAF4, TAF5L, TAF9, TAGLN2, TANC2, TANGO2, TANK, TAOK1, TAPBP, TARDBP, TARS1, TARS2, TASOR, TBC1D15, TBC1D20, TBC1D22B, TBC1D2B, TBCB, TBCCD1, TBK1, TBKBP1, TBL1X, TBL1XR1, TBL2, TBP,
TBPL1, TBX3, TC2N, TCEAL8, TCERG1, TCF12, TCF20, TCF3, TCF7L2, TCIM, TCOF1, TCP1, TCTN2, TDRD5, TEAD2, TECR, TEFM, TENM3, TENT2, TENT4A, TENT4B, TENT5A, TENT5C, TERF2, TES,
TEX10, TEX15, TF, TFAM, TFAP2A, TFAP2C, TFAP4, TFB2M, TFDP1, TFG, TFPI, TFRC, TGFA, TGFB3, TGFBR1, TGFBR3, TGIF1, TGIF2, TGM1, TGM2, TGM3, THAP1, THAP10, THAP11, THBS1,
THOC1, THOC2, THOC6, THRAP3, THUMPD1, TIA1, TIAL1, TIFA, TIMM13, TIMM22, TIMM50, TJAP1, TJP1, TJP2, TK1, TKT, TLCD4, TLE5, TLK1, TLK2, TLN1, TLN2, TLNRD1, TM2D1, TM4SF1,
TM7SF3, TM9SF3, TM9SF4, TMC1, TMCO1, TMED10, TMED2, TMED4, TMED7, TMED9, TMEM101, TMEM109, TMEM123, TMEM127, TMEM134, TMEM14A, TMEM160, TMEM167B, TMEM207, TMEM209, TMEM214, TMEM216, TMEM268, TMEM33, TMEM38B,
TMEM41B, TMEM52B, TMEM59, TMEM63B, TMEM65, TMEM68, TMEM97, TMEM9B, TMOD3, TMPO, TMT1A, TMTC2, TMTC4, TMX1, TMX3, TNF, TNFAIP2, TNFAIP3, TNFRSF1A, TNFRSF21, TNIK, TNK1, TNK2, TNPO1, TNPO2,
TNPO3, TNRC6B, TOB1, TOB2, TOE1, TOLLIP, TOMM20, TOMM22, TOMM34, TOP1, TOP2A, TOR1A, TOR1AIP1, TOR1B, TOX4, TP53, TP53BP1, TP53INP1, TP53RK, TP53TG3C, TPI1, TPM1, TPM3, TPR, TPX2,
TRA2A, TRA2B, TRAK2, TRAM1, TRAM2, TRAP1, TRAPPC2, TRERF1, TRIB1, TRIM2, TRIM21, TRIM25, TRIM28, TRIM29, TRIM33, TRIM37, TRIM38, TRIM41, TRIM45, TRIM56, TRIM65, TRIM8, TRIOBP, TRIP12, TRIP13,
TRMT112, TRMT13, TRMT1L, TRMT2A, TRMT6, TRMT61A, TROAP, TRPC1, TRRAP, TRUB1, TSC22D3, TSG101, TSLIG2, TSLIG3A, TSLIG3B, TSLIG3C, TSN, TSPAN13, TSPAN14, TSPAN31, TSPAN9, TSPYL1, TSR1, TSR2, TTBK2,
TTC33, TTC5, TTC9C, TTI2, TTK, TTL, TTLL12, TTN, TTPAL, TTYH3, TUBA1A, TUBA1B, TUBA1C, TUBA3C, TUBA3E, TUBA4A, TUBB, TUBB1, TUBB2A, TUBB3, TUBB4B, TUBB6, TUBG1, TUBGCP2, TUBGCP3,
TUBGCP4, TUFM, TUFT1, TULP2, TULP4, TUSC1, TUT4, TWF1, TXLNA, TXN, TXNDC12, TXNDC5, TXNIP, TXNL4B, TXNRD1, TYMS, TYW1, U2AF1, U2AF1L4, U2AF2, U2SURP, UAP1, UBA5, UBA52, UBA6,
UBAP2L, UBASH3B, UBC, UBE2C, UBE2D3, UBE2E2, UBE2F, UBE2G1, UBE2H, UBE2J1, UBE2L3, UBE2M, UBE2N, UBE2NL, UBE2Q1, UBE2Q2, UBE2S, UBE2W, UBE3C, UBE4A, UBE4B, UBL3, UBL4A, UBL5, UBN1,
UBP1, UBQLN2, UBR4, UBXN4, UBXN6, UCHL5, UCK2, UFL1, UFM1, UGDH, UHMK1, UHRF1, ULK3, UMPS, UNC45A, UNC80, UPF1, UPF2, URM1, USB1, USF1, USO1, USP10, USP15, USP19,
USP24, USP28, USP3, USP33, USP39, USP47, USP48, USP7, UST, UTP14A, UTP18, UTP23, UTP3, UTRN, VAMP8, VAPA, VAPB, VARS1, VARS2, VASP, VAT1, VAV2, VCAM1, VCF2, VCL,
VCP, VDAC1, VDAC2, VEGFA, VEZF1, VEZT, VGLL4, VHL, VIM, VIPAS39, VKORC1L1, VMA21, VMP1, VPS26A, VPS28, VPS33A, VPS33B, VPS35, VPS36, VPS4B, VPS51, VPS72, VRK1, VSIG10, VSIG8,
VTA1, VTN, WAPL, WASL, WBP2, WDFY1, WDFY3, WDR11, WDR18, WDR33, WDR36, WDR44, WDR45B, WDR48, WDR5, WDR55, WDR6, WDR62, WDR77, WIPF1, WIZ, WRNIP1, WSB2, WTAP, WWOX,
XAB2, XIAP, XIRP1, XK, XKR6, XPC, XPNPEP3, XPO1, XPO4, XPO5, XPO6, XPR1, XRCC1, XRCC5, XRCC6, XRN2, XXYLT1, YAE1, YAP1, YARS1, YBEY, YBX1, YBX3, YEATS4, YES1,
YIPF2, YIPF6, YLPM1, YOD1, YPEL5, YTHDC2, YTHDF1, YTHDF2, YTHDF3, YWHAB, YWHAE, YWHAG, YWHAH, YWHAQ, YWHAZ, YY1, ZBED3, ZBTB14, ZBTB18, ZBTB2, ZBTB20, ZBTB3, ZBTB33, ZBTB39, ZBTB41,
ZBTB43, ZBTB46, ZBTB7C, ZC2HC1A, ZC3H11A, ZC3H14, ZC3H15, ZC3H4, ZC3HAV1, ZC3HAV1L, ZC3HC1, ZCCHC14, ZCCHC3, ZCCHC7, ZCCHC8, ZCRB1, ZDHHC14, ZDHHC17, ZDHHC3, ZEB2, ZFAND1, ZFHX3, ZFP36, ZFP36L1, ZFP91,
ZFR, ZHX1, ZIC2, ZMAT3, ZMAT5, ZMPSTE24, ZMYM2, ZMYND11, ZMYND19, ZNF148, ZNF200, ZNF207, ZNF217, ZNF234, ZNF264, ZNF280B, ZNF281, ZNF326, ZNF362, ZNF395, ZNF426, ZNF510, ZNF521, ZNF528, ZNF529,
ZNF532, ZNF543, ZNF554, ZNF556, ZNF561, ZNF562, ZNF573, ZNF623, ZNF638, ZNF664, ZNF668, ZNF696, ZNF714, ZNF746, ZNF747, ZNF76, ZNF764, ZNF77, ZNF770, ZNF787, ZNF800, ZNF91, ZNHIT6, ZNRF2, ZRANB2,
ZSWIM1, ZW10, ZXDB, ZYG11B, ZYX

Gene set: ELAVL1
ELAV like RNA binding protein 1. The protein encoded by this gene is a member of the ELAVL family of RNA-binding proteins that contain several RNA recognition motifs, and selectively bind AU-rich elements (AREs) found in the 3' untranslated regions of mRNAs. AREs signal degradation of mRNAs as a means to regulate gene expression, thus by binding AREs, the ELAVL family of proteins play a role in stabilizing ARE-containing mRNAs. This gene has been implicated in a variety of biological processes and has been linked to a number of diseases, including cancer. It is highly expressed in many cancers, and could be potentially useful in cancer diagnosis, prognosis, and therapy. [provided by RefSeq, Sep 2012] (NCBI Entrez Gene Database, 1994)
Link: http://www.ncbi.nlm.nih.gov/gene/1994
